Organism: Drosophila melanogaster
Source: Alliance of Genome Resources curated wild-type expression

Genes expressed here (15):
- cas (castor): (embryonic stage 11, in situ reporter) PMID:1339340; (embryonic stage 10, in situ reporter) PMID:1339340; 1 more
- Dr (Drop): (larval stage, immunohistochemistry) PMID:26975248; (embryonic stage, immunohistochemistry) PMID:26975248
- en (engrailed): (embryonic stage 10, immunohistochemistry) PMID:1295739; (embryonic stage 9, immunohistochemistry) PMID:1295739; 1 more
- eve (even skipped): (embryonic stage 9, immunohistochemistry) PMID:9832510
- exex (extra-extra): (larval stage, immunohistochemistry) PMID:26975248; (embryonic stage, immunohistochemistry) PMID:26975248
- HGTX (HGTX): (larval stage, immunohistochemistry) PMID:26975248; (embryonic stage, immunohistochemistry) PMID:26975248
- hkb (huckebein): (embryonic stage 11, immunohistochemistry) PMID:9056782; (embryonic stage 11, in situ reporter) PMID:10631185; 1 more
- klu (klumpfuss): (embryonic stage 11, immunohistochemistry) PMID:9192868
- Lim3 (Lim3): (larval stage, immunohistochemistry) PMID:26975248; (embryonic stage, immunohistochemistry) PMID:26975248
- mirr (mirror): (larval stage, in situ reporter) PMID:26975248; (embryonic stage, in situ reporter) PMID:26975248
- run (runt): (embryonic stage, immunohistochemistry) PMID:26975248; (larval stage, immunohistochemistry) PMID:26975248
- sd (scalloped): (embryonic stage 16, immunohistochemistry) PMID:23389965
- stg (string): (embryonic stage 9, in situ reporter) PMID:10101114
- svp (seven up): (embryonic stage 11, in situ reporter) PMID:1295739
- vnd (ventral nervous system defective): (embryonic stage 11, RNA in situ) PMID:9832512

Structure: neuroblast NB1-1
Neuroblast that delaminates at stage 1 as the anteriormost neuroblast and generates the aCC and pCC neurons from its first ganglion mother cell (Schmid et al., 1999). In the embryo, one of these cells can be found in each hemisegment from S2-A9 (Birkholz et al., 2013; Urbach et al., 2016). There are some differences in its progeny between gnathal, abdominal and thoracic segments (Schmid et al., 1999; Rickert et al., 2018). In the larva, it resumes proliferation in all thoracic segments (Lacin and Truman, 2016). The neurons that develop from this neuroblast after larval hatching form postembryonic lineage 16 (Lacin and Truman, 2016).
Identifier: FBbt:00001371
Synonyms: lineage 16 neuroblast; lineage NB1-1 neuroblast; NB 16; neuroblast 16; neuroblast NB1-1; neuroglioblast NB1-1
Parent terms: is a stage 1 neuroblast; is a segmentally-repeated neuroblast
